Organism: Homo sapiens
Source: Harmonizome dataset HMDB Metabolites of Enzymes
Set type: metabolite
Association: protein-metabolite associations by manual literature curation
Measurement: association by literature curation

Genes (34):
- APOA1 (apolipoprotein A1)
- APOA4 (apolipoprotein A4)
- APOA5 (apolipoprotein A5)
- APOB (apolipoprotein B)
- APOC3 (apolipoprotein C3)
- APOE (apolipoprotein E)
- CD36 (CD36 molecule (CD36 blood group))
- CEL (carboxyl ester lipase)
- CES1 (carboxylesterase 1)
- CETP (cholesteryl ester transfer protein)
- CPT1A (carnitine palmitoyltransferase 1A)
- CPT1B (carnitine palmitoyltransferase 1B)
- CPT2 (carnitine palmitoyltransferase 2)
- DGAT1 (diacylglycerol O-acyltransferase 1)
- DGAT2 (diacylglycerol O-acyltransferase 2)
- LIPA (lipase A, lysosomal acid type)
- LIPC (lipase C, hepatic type)
- LIPE (lipase E, hormone sensitive type)
- LIPF (lipase F, gastric type)
- LIPG (lipase G, endothelial type)
- LPL (lipoprotein lipase)
- MGLL (monoglyceride lipase)
- MOGAT1 (monoacylglycerol O-acyltransferase 1)
- MOGAT2 (monoacylglycerol O-acyltransferase 2)
- MOGAT3 (monoacylglycerol O-acyltransferase 3)
- MTTP (microsomal triglyceride transfer protein)
- P4HB (prolyl 4-hydroxylase subunit beta)
- PLB1 (phospholipase B1)
- PNLIP (pancreatic lipase)
- PNLIPRP1 (pancreatic lipase related protein 1)
- PNLIPRP2 (pancreatic lipase related protein 2 (gene/pseudogene))
- PNPLA3 (patatin like domain 3, 1-acylglycerol-3-phosphate O-acyltransferase)
- PNPLA4 (patatin like domain 4, phospholipase and triacylglycerol lipase)
- SLC27A1 (solute carrier family 27 member 1)

Set: TG(24:1(15Z)/18:1(9Z)/18:4(6Z,9Z,12Z,15Z))
Link: http://www.hmdb.ca/metabolites/HMDB52087
